suppression of viral release by host
Xenopus tropicalis, Gene Ontology annotations

A process in which a host organism stops, prevents or reduces the frequency, rate or extent of the release of a virus with which it is infected, from its cells.

Identifier: GO:0044790
Synonyms: down regulation of release of virus from host; down regulation of viral exit; down regulation of viral release; down regulation of viral release from host cell; down regulation of viral shedding; down-regulation of release of virus from host
Parent terms: is a defense response to virus
Aspect: biological process
Evidence codes: IEA electronic annotation

Genes annotated directly (1):
- trim8 (tripartite motif containing 8): acts upstream of or within, IEA
